Organism: Homo sapiens
Source: Harmonizome dataset HMDB Metabolites of Enzymes
Set type: metabolite
Association: protein-metabolite associations by manual literature curation
Measurement: association by literature curation

Genes (34):
- APOA1 (apolipoprotein A1)
- APOA4 (apolipoprotein A4)
- APOA5 (apolipoprotein A5)
- APOB (apolipoprotein B)
- APOC3 (apolipoprotein C3)
- APOE (apolipoprotein E)
- CD36 (CD36 molecule (CD36 blood group))
- CEL (carboxyl ester lipase)
- CES1 (carboxylesterase 1)
- CETP (cholesteryl ester transfer protein)
- CPT1A (carnitine palmitoyltransferase 1A)
- CPT1B (carnitine palmitoyltransferase 1B)
- CPT2 (carnitine palmitoyltransferase 2)
- DGAT1 (diacylglycerol O-acyltransferase 1)
- DGAT2 (diacylglycerol O-acyltransferase 2)
- LIPA (lipase A, lysosomal acid type)
- LIPC (lipase C, hepatic type)
- LIPE (lipase E, hormone sensitive type)
- LIPF (lipase F, gastric type)
- LIPG (lipase G, endothelial type)
- LPL (lipoprotein lipase)
- MGLL (monoglyceride lipase)
- MOGAT1 (monoacylglycerol O-acyltransferase 1)
- MOGAT2 (monoacylglycerol O-acyltransferase 2)
- MOGAT3 (monoacylglycerol O-acyltransferase 3)
- MTTP (microsomal triglyceride transfer protein)
- P4HB (prolyl 4-hydroxylase subunit beta)
- PLB1 (phospholipase B1)
- PNLIP (pancreatic lipase)
- PNLIPRP1 (pancreatic lipase related protein 1)
- PNLIPRP2 (pancreatic lipase related protein 2 (gene/pseudogene))
- PNPLA3 (patatin like domain 3, 1-acylglycerol-3-phosphate O-acyltransferase)
- PNPLA4 (patatin like domain 4, phospholipase and triacylglycerol lipase)
- SLC27A1 (solute carrier family 27 member 1)

Gene set: TG(16:0/22:2(13Z,16Z)/20:2n6)
Link: http://www.hmdb.ca/metabolites/HMDB44404
